Relations of Homo sapiens IRF2BP1 in curated interaction databases, through Pathway Commons

IRF2BP1 interacts with AGR2 (BioGRID) [PMID 35831314]; ARHGAP1 (BioGRID) [PMID 26344197]; ATF2 (IntAct/BioGRID) [PMID 18671972]; BAG2 (BioGRID) [PMID 33961781]; BRD4 (BioGRID) [PMID 32416067]; CCNL2 (IntAct/BioGRID) [PMID 26186194, 28514442, 33961781]; CCT8L2 (BioGRID) [PMID 33961781]; CDK16 (BioGRID) [PMID 35831314]; CIC (BioGRID) [PMID 29844126]; CTSB (BioGRID) [PMID 35831314]; CUL3 (BioGRID) [PMID 35563538]; DCP1B (IntAct/BioGRID) [PMID 28514442, 33961781]; DCTN3 (BioGRID) [PMID 33961781]; DNAI2 (BioGRID) [PMID 33961781]; DNAJB1 (BioGRID) [PMID 35831314]; DNAJC13 (IntAct/BioGRID) [PMID 27173435]; EDRF1 (IntAct/BioGRID) [PMID 27173435]; EEF1AKMT3 (BioGRID) [PMID 33961781]; ELK3 (IntAct/BioGRID) [PMID 35140242]; ESR2 (BioGRID) [PMID 29509190]; FARSA (BioGRID) [PMID 26344197]; FHIP1B (IntAct) [PMID 34882091]; FOSL2 (IntAct/BioGRID) [PMID 26186194, 28514442, 33961781]; FYB2 (IntAct/BioGRID) [PMID 27173435]; HIP1R (BioGRID) [PMID 26344197].
IRF2BP1 interacts with HNF4A (IntAct/BioGRID) [PMID 35140242]; HNRNPCL2 (BioGRID) [PMID 33961781]; HSPA1A (BioGRID) [PMID 33961781]; HSPA1B (BioGRID) [PMID 33961781]; HSPA7 (BioGRID) [PMID 33961781]; IRF2 (IntAct/BioGRID/HPRD) [PMID 12799427, 21903422, 28514442, 30833792, 33961781]; IRF2BP2 (IntAct/BioGRID) [PMID 21444724, 26593974, 28514442, 33961781, 35831314]; IRF2BPL (IntAct/BioGRID) [PMID 21444724, 28514442, 33961781, 35831314]; IRF9 (BioGRID) [PMID 12799427]; JDP2 (IntAct/BioGRID) [PMID 18671972]; KDM3A (BioGRID) [PMID 26344197]; KLF10 (IntAct/BioGRID) [PMID 35140242]; KLF3 (IntAct/BioGRID) [PMID 35140242]; MBNL1 (IntAct/BioGRID) [PMID 27173435]; MKI67 (IntAct/BioGRID) [PMID 26949251]; MLF1 (IntAct/BioGRID) [PMID 27173435]; NFATC2 (BioGRID) [PMID 27637333]; NFIB (IntAct/BioGRID) [PMID 35140242]; NFIX (IntAct/BioGRID) [PMID 35140242]; NKX2-1 (BioGRID) [PMID 28192407]; NMT1 (IntAct/BioGRID) [PMID 27173435]; NPAS1 (BioGRID) [PMID 33961781]; NR3C1 (BioGRID) [PMID 31182584]; NTRK1 (BioGRID) [PMID 25921289]; NUP35 (BioGRID) [PMID 32344865].
IRF2BP1 interacts with OBSL1 (BioGRID) [PMID 24711643]; PAX8 (IntAct/BioGRID) [PMID 35140242]; PAX9 (IntAct/BioGRID) [PMID 35140242]; PCBD2 (IntAct/BioGRID) [PMID 20211142]; PDE6D (BioGRID) [PMID 33961781]; PLEKHA4 (BioGRID) [PMID 31091453]; PPP1R13L (BioGRID) [PMID 33961781]; QKI (BioGRID) [PMID 33961781]; QPRT (IntAct/BioGRID) [PMID 26186194, 28514442, 33961781]; RFXANK (BioGRID) [PMID 33961781]; SCRIB (BioGRID) [PMID 33961781]; SH3KBP1 (BioGRID) [PMID 19531213]; SMAD1 (IntAct/BioGRID) [PMID 15231748]; SOX2 (IntAct/BioGRID) [PMID 23667531]; SOX6 (IntAct/BioGRID) [PMID 35140242]; SP7 (IntAct/BioGRID) [PMID 35140242]; STXBP1 (BioGRID) [PMID 35831314]; TATDN1 (BioGRID) [PMID 26344197]; TBCE (IntAct/BioGRID) [PMID 27173435]; TEAD1 (IntAct/BioGRID) [PMID 35140242]; TGIF1 (HPRD) [PMID 18511908]; TLX1 (IntAct/BioGRID) [PMID 35140242]; TRIM37 (BioGRID) [PMID 32908313]; UBE2L3 (BioGRID) [PMID 29643511]; VCP (BioGRID) [PMID 29540532].
IRF2BP1 interacts with VGLL4 (IntAct/BioGRID) [PMID 26186194, 28514442, 33961781]; ZRANB1 (BioGRID) [PMID 35944360].
IRF2BP1 is in a complex with IRF2BP2 (CORUM) [PMID 21444724]; IRF2BPL (CORUM) [PMID 21444724].